microRNA set: THTPA
Species: Homo sapiens
Database: miEAA, NPInter mature

microRNAs (21):
- hsa-miR-612
- hsa-miR-526a-5p
- hsa-miR-522-3p
- hsa-miR-128-3p
- hsa-miR-330-3p
- hsa-miR-519c-3p
- hsa-miR-650
- hsa-miR-520c-3p
- hsa-miR-1260b
- hsa-miR-7-1-3p
- hsa-miR-7-2-3p
- hsa-miR-218-1-3p
- hsa-miR-326
- hsa-miR-518e-3p
- hsa-miR-519a-3p
- hsa-miR-518d-3p
- hsa-miR-523-3p
- hsa-miR-519b-3p
- hsa-miR-1285-3p
- hsa-miR-518f-3p
- hsa-miR-3168
